Gene set: hsa-miR-628-5p
Species: Homo sapiens
Database: Harmonizome dataset TargetScan Predicted Conserved microRNA Targets
Link: http://www.targetscan.org/cgi-bin/targetscan/vert_70/targetscan.cgi?mirg=hsa-miR-628-5p
Set type: microRNA
Association: target gene-microRNA associations predicted using conserved miRNA seed sequences
Measurement: association by computational motif search

Genes (250):
KATNAL2, DMC1, STK40, KTN1, NBEA, CATSPERT, LAPTM4B, FNDC5, ATP2A2, ATG4A, PRTG, ADGRE2, EAF1, CCDC174, MIMS2, DOK2, MPC2, ZSWIM1, E2F3, ELOVL1, ARHGAP36, OTULINL, LSM14A, SCN2A, DCX,
COL4A1, CEP44, MAPK9, PLCE1, MAP3K21, NR1D2, RC3H1, RSBN1L, TMEM248, KCNS2, HMGB3, FAXC, ADRA2A, CAMK2G, ZNF148, SET, FAM168B, GXYLT1, PPP4R4, CALN1, PPP1R3D, DEK, GRAMD2B, MTDH, ALG6,
RBBP4, ZC3H6, PTBP2, NIPAL2, TMEM242, SCMH1, STK4, CLLU1, SLC25A17, NRN1, HSF5, TMEM185B, GABRE, CHD7, LAG3, TMEM33, CYTH1, TOMM70, TRAF3, PHYHIPL, ZFP28, SOS1, BAGE3, BAGE2, DPP3,
MED8, CACNB2, MTUS2, MTCP1, LIN7C, CA7, FOXN3, AHCYL2, NPEPPS, NALCN, MRTFB, NCAPH, SLCO2A1, ST8SIA4, BAGE5, AMOT, TRIM9, BAGE4, PLCB2, SLC5A3, RRAGA, PEX19, COL19A1, JAG1, DHX40,
STXBP5L, BABAM2, UBE3D, CASK, ATRN, UNKL, IKZF2, IRS1, KDM5B, PAX1, TCAF1, ZNF706, BORCS7, ZC3H3, ATXN3, TSNAX, BMPR2, RNF121, WDFY3, CHD9, TMEM132B, TAOK1, ZNF654, TRIM2, ASIC4,
HAUS5, ZBTB21, GNAT1, VASH2, CIB2, CENPP, SALL1, NAMPT, CFAP44, CAMTA1, GSK3B, ISM2, CHD2, FAM78A, MAP3K1, ACVR1, ZC3H12C, CHCHD4, FBXO33, MMAB, ICMT, ADAP2, MINAR1, FOXO3, SPNS3,
RAB11FIP2, FZD3, CHRM1, DTX4, MAPK1, RNF170, LIMD2, GABRA4, HDLBP, USP7, GJC1, PRICKLE2, SLITRK1, EDA, KDM7A, SHISA9, ST3GAL3, LMTK2, CPSF6, TCF4, ZKSCAN5, PDSS2, SEMA3A, RBM8A, GALNT16,
RAB5B, FBXO32, METTL8, NRP2, MBOAT2, MMP16, UBE2R2, ST3GAL1, HMGCR, FXYD6, ZDHHC1, CDC73, PRKAB1, AFG2A, FOXP2, ACVR2B, FGF11, CAV1, HNRNPA3, QKI, DCP1A, PLEKHM1, TRA2B, JADE1, GPD1,
NOTCH2NLA, LPP, MOCS1, NAPA, OSBP2, RALGAPA2, PHLPP2, NMNAT1, CELF2, DCLK1, KCNH4, TNPO2, COX15, CD99L2, NMT2, STRBP, CRY2, P2RY13, PITPNA, RUNX1T1, TRAF7, PARP10, RFX1, VGLL3, GAREM1,
TMEM164, TSHZ2, MIER3, KCTD15, PACSIN1, ERC1, BCAT1, BTBD9, AIF1L, SLC25A53, SPRY3, IGF2BP1, GABRB2, SNX27, NR2C2, AMMECR1, PDPK1, DCTN5, SGCD, TIMP2, CREB5, SH3PXD2A, SLC39A9, CACNA1E, ZCCHC24
